Organism: Arabidopsis thaliana
Source: Gene Ontology annotations
Aspect: biological process
Evidence codes: IMP mutant phenotype

Genes annotated directly (1):
- RSR4 (Aldolase-type TIM barrel family protein): acts upstream of or within, IMP PMID:17227548

GO term: response to non-ionic osmotic stress
Any process that results in a change in state or activity of a cell or an organism (in terms of movement, secretion, enzyme production, gene expression, etc.) as a result of a stimulus indicating an increase or decrease in the concentration of non-ionic solutes (e.g. mannitol, sorbitol) in the environment.
Identifier: GO:0010335
Parent terms: is a response to osmotic stress
